# KEGG_PROTEASOME

Organism: Homo sapiens
Source: MSigDB 2026.2.Hs, KEGG legacy pathways

Proteasome. The proteasome is a protein-destroying apparatus involved in many essential cellular functions, such as regulation of cell cycle, cell differentiation, signal transduction pathways, antigen processing for appropriate immune responses, stress signaling, inflammatory responses, and apoptosis. It is capable of degrading a variety of cellular proteins in a rapid and timely fashion and most substrate proteins are modified by ubiquitin before their degradation by the proteasome. The proteasome is a large protein complex consisting of a proteolytic core called the 20S particle and ancillary factors that regulate its activity in various ways. The most common form is the 26S proteasome containing one 20S core particle and two 19S regulatory particles that enable the proteasome to degrade ubiquitinated proteins by an ATP-dependent mechanism. Another form is the immunoproteasome containing two 11S regulatory particles, PA28 alpha and PA28 beta, which are induced by interferon gamma under the conditions of intensified immune response. Other regulatory particles include PA28 gamma and PA200. Although PA28 gamma also belongs to a family of activators of the 20S proteasome, it is localized within the nucleus and forms a homoheptamer. PA28 gamma has been implicated in the regulation of cell cycle progression and apoptosis. PA200 has been identified as a large nuclear protein that stimulates proteasomal hydrolysis of peptides.

Members (47):
IFNG, POMP, PSMA1, PSMA2, PSMA3, PSMA4, PSMA5, PSMA6, PSMA6P4, PSMA7, PSMA8, PSMB1, PSMB10, PSMB11, PSMB2, PSMB3, PSMB4, PSMB5, PSMB6, PSMB7, PSMB8, PSMB9, PSMC1, PSMC1P4, PSMC2,
PSMC3, PSMC4, PSMC5, PSMC6, PSMD1, PSMD11, PSMD12, PSMD13, PSMD14, PSMD2, PSMD3, PSMD4, PSMD6, PSMD7, PSMD7P3, PSMD8, PSME1, PSME2, PSME3, PSME4, PSMF1, SEM1

Exact source: hsa03050
